GO term: protein serine kinase activity
Species: Pseudomonas aeruginosa PAO1
Database: Gene Ontology annotations
Description: Catalysis of the reactions: ATP + protein serine = ADP + protein serine phosphate.
Identifier: GO:0106310
Synonyms: protein-serine kinase activity
Parent terms: is a protein kinase activity
Child terms with annotated genes: [isocitrate dehydrogenase (NADP+)] kinase activity (1)
Aspect: molecular function
Evidence codes: IEA electronic annotation

Genes annotated directly (1):
- PA0486 (serine/threonine protein kinase): enables, IEA

Further genes annotated to more specific terms (1):
- aceK (bifunctional isocitrate dehydrogenase kinase/phosphatase)
